# T cell activation

Organism: Mus musculus
Source: PANTHER Pathway, Enrichment Map gene sets
Note: members projected from human orthologs

Genes (56):
Nck1, Prkcq, Cd28, Cd86, Vav3, Ppp3ca, Mapk1, Mapk3, Nfkbia, Pik3cb, Braf, Araf, Akt1, Ppp3cb, Pak2, Pik3r1, Vav2, Map2k2, Fos, Raf1, Pik3cd, Chuk, Pik3c3, Akt3, Cd80,
Map2k1, Cd247, Zap70, Grap2, Pak1, Itpr1, Mapk8, Rac1, Sos1, Pik3r2, Pik3ca, Cd3g, Ikbkb, Nck2, Cd3d, Jun, Ptprc, Lck, Map3k1, Akt2, Nras, Lat, Cd3e, Pak3, Lcp2,
Hras, Vav1, Mapk9, Ppp3cc, Plcg1, Sos2

Identifier: P00053
